Disease: Selenium measurement
Species: Homo sapiens
Database: DisGeNET, all sources
UMLS: C0373721
Class: Laboratory Procedure

Score 0.1 to 0.3 (7):
ARSB, BHMT, CBS, TXNRD1, HOMER1, BHMT2, DMGDH
